GO term: plasma membrane raft
Species: Candida parapsilosis CDC317
Database: Gene Ontology annotations
Description: A membrane raft that is part of the plasma membrane.
Identifier: GO:0044853
Parent terms: is a membrane raft; is a plasma membrane region
Aspect: cellular component
Evidence codes: IEA electronic annotation

Genes annotated directly (2):
- MYO5 (myosin 5): located in, IEA
- SSO2 (syntaxin): located in, IEA
